Disease: Pseudohypoaldosteronism, Type IIE
Species: Homo sapiens
Database: Rat Genome Database disease ontology annotations
Identifier: DOID:9008890
Synonyms: PHA2E; PSEUDOHYPOALDOSTERONISM TYPE 2E
Parent terms: is a pseudohypoaldosteronism
Evidence codes: IAGP association of genotype and phenotype

Genes annotated directly (1):
- CUL3 (cullin 3): IAGP from ClinVar; IAGP from OMIM; IAGP from ClinVar PMID:22266938; 2 more
